dengue hemorrhagic fever
Homo sapiens, Harmonizome dataset DISEASES Text-mining Gene-Disease Association Evidence Scores

A dengue disease that occurs when a person experiences a second infection with a heterologous Dengue virus serotype, which is transmitted_by Aedes mosquito bite. The infection has_symptom hemorrhagic lesions of the skin, has_symptom thrombocytopenia, has_symptom reduction in the fluid part of the blood, and has_symptom high fever. (Human Disease Ontology, DOID_12206)

Set type: disease
Association: gene-disease associations from automated text-mining of biomedical literature
Measurement: association by text-mining

Genes (123):
- RAF1 (Raf-1 proto-oncogene, serine/threonine kinase)
- PRNT (prion locus lncRNA, testis expressed)
- CLEC5A (C-type lectin domain containing 5A)
- ERVW-1 (endogenous retrovirus group W member 1, envelope)
- CD209 (CD209 molecule)
- KRAS (KRas proto-oncogene, GTPase)
- SPAG9 (sperm associated antigen 9)
- F2 (coagulation factor II, thrombin)
- THBD (thrombomodulin)
- F3 (coagulation factor III, tissue factor)
- TNF (tumor necrosis factor)
- GOT1 (glutamic-oxaloacetic transaminase 1)
- GOT2 (glutamic-oxaloacetic transaminase 2)
- AVIL (advillin)
- G3BP2 (G3BP stress granule assembly factor 2)
- ATR (ATR checkpoint kinase)
- HLA-A (major histocompatibility complex, class I, A)
- FCGR2A (Fc gamma receptor IIa)
- ICAM3 (intercellular adhesion molecule 3)
- CAPRIN1 (cell cycle associated protein 1)
- HLA-C (major histocompatibility complex, class I, C)
- UBR4 (ubiquitin protein ligase E3 component n-recognin 4)
- DAXX (death domain associated protein)
- STAT2 (signal transducer and activator of transcription 2)
- CSPG5 (chondroitin sulfate proteoglycan 5)
- NUCKS1 (nuclear casein kinase and cyclin dependent kinase substrate 1)
- ALB (albumin)
- HPSE2 (heparanase 2 (inactive))
- IFI6 (interferon alpha inducible protein 6)
- IFNA1 (interferon alpha 1)
- PLG (plasminogen)
- CD4 (CD4 molecule)
- CXCL10 (C-X-C motif chemokine ligand 10)
- VEZF1 (vascular endothelial zinc finger 1)
- RAB18 (RAB18, member RAS oncogene family)
- KIF5B (kinesin family member 5B)
- CPB2 (carboxypeptidase B2)
- F7 (coagulation factor VII)
- SERF1B (small EDRK-rich factor 1B)
- SERF1A (small EDRK-rich factor 1A)
- C5AR1 (complement C5a receptor 1)
- STAT1 (signal transducer and activator of transcription 1)
- PSMB9 (proteasome 20S subunit beta 9)
- CAMKV (CaM kinase like vesicle associated)
- IFNAR2 (interferon alpha and beta receptor subunit 2)
- GLYAT (glycine-N-acyltransferase)
- IL6 (interleukin 6)
- IL1B (interleukin 1 beta)
- FCGR1A (Fc gamma receptor Ia)
- DGAT2L6 (diacylglycerol O-acyltransferase 2 like 6)
- CROCC (ciliary rootlet coiled-coil, rootletin)
- HLA-B (major histocompatibility complex, class I, B)
- IRF3 (interferon regulatory factor 3)
- IL10 (interleukin 10)
- MAGED1 (MAGE family member D1)
- DDX6 (DEAD-box helicase 6)
- TLR3 (toll like receptor 3)
- ICAM1 (intercellular adhesion molecule 1)
- FAM131C (family with sequence similarity 131 member C)
- CLEC4M (C-type lectin domain family 4 member M)
- VCAM1 (vascular cell adhesion molecule 1)
- G3BP1 (G3BP stress granule assembly factor 1)
- CD69 (CD69 molecule)
- UBA1 (ubiquitin like modifier activating enzyme 1)
- AHRR (aryl hydrocarbon receptor repressor)
- SERPINC1 (serpin family C member 1)
- GBP1 (guanylate binding protein 1)
- MIER1 (MIER1 transcriptional regulator)
- VEGFA (vascular endothelial growth factor A)
- LTA (lymphotoxin alpha)
- CYP20A1 (cytochrome P450 family 20 subfamily A member 1)
- EIF5A (eukaryotic translation initiation factor 5A)
- MIF (macrophage migration inhibitory factor)
- SHF (Src homology 2 domain containing F)
- CCL5 (C-C motif chemokine ligand 5)
- IL2RA (interleukin 2 receptor subunit alpha)
- PLA2G2A (phospholipase A2 group IIA)
- PRDX4 (peroxiredoxin 4)
- SERPINF2 (serpin family F member 2)
- RIGI (RNA sensor RIG-I)
- IL33R (interleukin 33 receptor)
- XAF1 (XIAP associated factor 1)
- LAMP1 (lysosome associated membrane protein 1)
- CDH5 (cadherin 5)
- CD86 (CD86 molecule)
- ADAMTS13 (ADAM metallopeptidase with thrombospondin type 1 motif 13)
- ANXA2 (annexin A2)
- DDX19B (DEAD-box helicase 19B)
- FCGR3B (Fc gamma receptor IIIb)
- MICB (MHC class I polypeptide-related sequence B)
- SELE (selectin E)
- LAG3 (lymphocyte activating 3)
- PF4 (platelet factor 4)
- JAK1 (Janus kinase 1)
- SERPINE1 (serpin family E member 1)
- TYROBP (transmembrane immune signaling adaptor TYROBP)
- HLA-DQB3 (major histocompatibility complex, class II, DQ beta 3)
- USF2 (upstream transcription factor 2, c-fos interacting)
- PLAT (plasminogen activator, tissue type)
- TNFSF8 (TNF superfamily member 8)
- ISG20 (interferon stimulated exonuclease gene 20)
- CMA1 (chymase 1)
- FXYD1 (FXYD domain containing ion transport regulator 1)
- ANGPT2 (angiopoietin 2)
- CSF2 (colony stimulating factor 2)
- LGALS9 (galectin 9)
- ANGPT1 (angiopoietin 1)
- HNRNPK (heterogeneous nuclear ribonucleoprotein K)
- MID2 (midline 2)
- DYNLT1 (dynein light chain Tctex-type 1)
- VWF (von Willebrand factor)
- PIK3C2A (phosphatidylinositol-4-phosphate 3-kinase catalytic subunit type 2 alpha)
- CD19 (CD19 molecule)
- CD83 (CD83 molecule)
- FGA (fibrinogen alpha chain)
- CD80 (CD80 molecule)
- TLR7 (toll like receptor 7)
- KIF1B (kinesin family member 1B)
- SH3BP5 (SH3 domain binding protein 5)
- NOVA2 (NOVA alternative splicing regulator 2)
- GREM2 (gremlin 2, DAN family BMP antagonist)
- CLTC (clathrin heavy chain)
- ALOX12 (arachidonate 12-lipoxygenase, 12S type)
